# GOMF_HISTONE_H4K20_METHYLTRANSFERASE_ACTIVITY

Organism: Mus musculus
Source: MSigDB 2026.2.Mm, GO molecular function

histone H4K20 methyltransferase activity

Members (9):
- Kmt5a (lysine methyltransferase 5A)
- Trp53bp1 (transformation related protein 53 binding protein 1)
- Kmt5c (lysine methyltransferase 5C)
- Kmt5b (lysine methyltransferase 5B)
- Smyd5 (SET and MYND domain containing 5)
- Nsd1 (nuclear receptor-binding SET-domain protein 1)
- Prdm9 (PR domain containing 9)
- Setd4 (SET domain containing 4)
- Prdm6 (PR domain containing 6)

Exact source: GO:0042799
